# Red cells, Blood

Organism: Homo sapiens
Source: singleCellBase
Tissue: Blood

Markers, PMID 30068984 (30):
- HBM (hemoglobin subunit mu)
- TENT5C (terminal nucleotidyltransferase 5C)
- NFKBIZ (NFKB inhibitor zeta)
- HBA1 (hemoglobin subunit alpha 1)
- HBA2 (hemoglobin subunit alpha 2)
- CA1 (carbonic anhydrase 1)
- SLC25A37 (solute carrier family 25 member 37)
- HBB (hemoglobin subunit beta)
- GYPC (glycophorin C (Gerbich blood group))
- ELOB (elongin B)
- CTSD (cathepsin D)
- SELENBP1 (selenium binding protein 1)
- TRIR (telomerase RNA component interacting RNase)
- BNIP3L (BCL2 interacting protein 3 like)
- DAZAP2 (DAZ associated protein 2)
- OST4 (oligosaccharyltransferase complex subunit 4, non-catalytic)
- HBD (hemoglobin subunit delta)
- GMPR (guanosine monophosphate reductase)
- DCAF12 (DDB1 and CUL4 associated factor 12)
- AHSP (alpha hemoglobin stabilizing protein)
- IFI27 (interferon alpha inducible protein 27)
- ALAS2 (5'-aminolevulinate synthase 2)
- BPGM (bisphosphoglycerate mutase)
- CDC42 (cell division cycle 42)
- SNCA (synuclein alpha)
- HEMGN (hemogen)
- SLC25A39 (solute carrier family 25 member 39)
- UBB (ubiquitin B)
- MKRN1 (makorin ring finger protein 1)
- MIMS2 (mitochondrial inner membrane structural 2)

Subtypes: Red blood cells
Papers: High-density single cell mRNA sequencing to characterize circulating tumor cells in hepatocellular carcinoma
